Disease: acne
Species: Saccharomyces cerevisiae S288C
Database: Alliance of Genome Resources disease annotations
Description: A sebaceous gland disease characterized by areas of blackheads, whiteheads, pimples, greasy skin, and possibly scarring.
Identifier: DOID:6543
Synonyms: acne varioliformis; acne vulgaris; frontalis acne
Parent terms: is a Acneiform Eruptions; is a sebaceous gland disease
Child terms with annotated genes: PAPA syndrome (1)
Evidence codes: IEA electronic annotation

Associated genes (2):
- CTA1 (catalase A): marker via orthology, IEA based on CAT (Hsa)
- CTT1 (catalase T): marker via orthology, IEA based on CAT (Hsa)

Further genes annotated to more specific terms (1):
- RGD2 (GTPase-activating protein RGD2)
